# anchoring

Organism: Homo sapiens
Source: Harmonizome dataset GeneRIF Biological Term Annotations
Set type: biological term
Association: gene-biological term associations from literature-supported statements describing functions of genes
Measurement: association by literature curation

Interacting selectively and non-covalently with both a protein or protein complex and a membrane, in order to maintain the localization of the protein at a specific location on the membrane. (Gene Ontology, GO_0043495)

Genes (131):
- ABCB1 (ATP binding cassette subfamily B member 1)
- ADCY5 (adenylate cyclase 5)
- ADCY6 (adenylate cyclase 6)
- ADRA1B (adrenoceptor alpha 1B)
- ADRB2 (adrenoceptor beta 2)
- AKAP1 (A-kinase anchoring protein 1)
- AKAP10 (A-kinase anchoring protein 10)
- AKAP13 (A-kinase anchoring protein 13)
- AKAP5 (A-kinase anchoring protein 5)
- AKAP9 (A-kinase anchoring protein 9)
- AKIP1 (A-kinase interacting protein 1)
- AKT1 (AKT serine/threonine kinase 1)
- ALS2 (alsin Rho guanine nucleotide exchange factor ALS2)
- ARF1 (ARF GTPase 1)
- ARFGEF1 (ARF guanine nucleotide exchange factor 1)
- ARFGEF2 (ARF guanine nucleotide exchange factor 2)
- BAIAP2 (BAR/IMD domain containing adaptor protein 2)
- BAX (BCL2 associated X, apoptosis regulator)
- BECN1 (beclin 1)
- BICD2 (BICD cargo adaptor 2)
- BID (BH3 interacting domain death agonist)
- BLNK (B cell linker)
- BST2 (bone marrow stromal cell antigen 2)
- CACNA1C (calcium voltage-gated channel subunit alpha1 C)
- CD44 (CD44 molecule (IN blood group))
- CDC6 (cell division cycle 6)
- CENPF (centromere protein F)
- CEP350 (centrosomal protein 350)
- CEP43 (centrosomal protein 43)
- CHD3 (chromodomain helicase DNA binding protein 3)
- CHD4 (chromodomain helicase DNA binding protein 4)
- CKAP4 (cytoskeleton associated protein 4)
- CLASP1 (cytoplasmic linker associated protein 1)
- CLASP2 (cytoplasmic linker associated protein 2)
- CNTROB (centrobin, centriole duplication and spindle assembly protein)
- COL7A1 (collagen type VII alpha 1 chain)
- CPT2 (carnitine palmitoyltransferase 2)
- CYP21A2 (cytochrome P450 family 21 subfamily A member 2)
- DAG1 (dystroglycan 1)
- DDX6 (DEAD-box helicase 6)
- DES (desmin)
- DYNLL1 (dynein light chain LC8-type 1)
- EDC3 (enhancer of mRNA decapping 3)
- ERBB2 (erb-b2 receptor tyrosine kinase 2)
- FSHMD1A (facioscapulohumeral muscular dystrophy 1A)
- G6PD (glucose-6-phosphate dehydrogenase)
- GAD2 (glutamate decarboxylase 2)
- GPC3 (glypican 3)
- GPSM2 (G protein signaling modulator 2)
- GSK3B (glycogen synthase kinase 3 beta)
- GSN (gelsolin)
- HLA-DRA (major histocompatibility complex, class II, DR alpha)
- HMGN2 (high mobility group nucleosomal binding domain 2)
- HSPB6 (heat shock protein family B (small) member 6)
- IL7R (interleukin 7 receptor)
- INTS13 (integrator complex subunit 13)
- KCNQ2 (potassium voltage-gated channel subfamily Q member 2)
- KDM1A (lysine demethylase 1A)
- KTN1 (kinectin 1)
- LAMTOR1 (late endosomal/lysosomal adaptor, MAPK and MTOR activator 1)
- LGALS1 (galectin 1)
- LGALS3 (galectin 3)
- LIMD1 (LIM domain containing 1)
- LIN7B (lin-7 cell polarity scaffold B)
- LRRK2 (leucine rich repeat kinase 2)
- MAOA (monoamine oxidase A)
- MAP2K7 (mitogen-activated protein kinase kinase 7)
- MAPK1 (mitogen-activated protein kinase 1)
- MAPK3 (mitogen-activated protein kinase 3)
- MAPK8 (mitogen-activated protein kinase 8)
- MAPRE1 (microtubule associated protein RP/EB family member 1)
- MAPRE2 (microtubule associated protein RP/EB family member 2)
- MAPRE3 (microtubule associated protein RP/EB family member 3)
- MARK2 (microtubule affinity regulating kinase 2)
- MECOM (MDS1 and EVI1 complex locus)
- MITF (melanocyte inducing transcription factor)
- NIN (ninein)
- NPY2R (neuropeptide Y receptor Y2)
- NUMA1 (nuclear mitotic apparatus protein 1)
- NUP160 (nucleoporin 160)
- ODF2 (outer dense fiber of sperm tails 2)
- OPA1 (OPA1 mitochondrial dynamin like GTPase)
- PAK4 (p21 (RAC1) activated kinase 4)
- PCNT (pericentrin)
- PDCD6IP (programmed cell death 6 interacting protein)
- PDIA2 (protein disulfide isomerase family A member 2)
- PEX19 (peroxisomal biogenesis factor 19)
- PEX3 (peroxisomal biogenesis factor 3)
- PI3 (peptidase inhibitor 3)
- PIGU (phosphatidylinositol glycan anchor biosynthesis class U)
- PKD2 (polycystin 2, transient receptor potential cation channel)
- PKN1 (protein kinase N1)
- PLCG2 (phospholipase C gamma 2)
- PRDM16 (PR/SET domain 16)
- PRKAR1A (protein kinase cAMP-dependent type I regulatory subunit alpha)
- PRKAR2A (protein kinase cAMP-dependent type II regulatory subunit alpha)
- PRKAR2B (protein kinase cAMP-dependent type II regulatory subunit beta)
- PRKCD (protein kinase C delta)
- PRKCE (protein kinase C epsilon)
- PRNP (prion protein (Kanno blood group))
- RAB32 (RAB32, member RAS oncogene family)
- RACK1 (receptor for activated C kinase 1)
- RASGRP3 (RAS guanyl releasing protein 3)
- RCOR1 (REST corepressor 1)
- RET (ret proto-oncogene)
- RNF11 (ring finger protein 11)
- RNF168 (ring finger protein 168)
- RNF8 (ring finger protein 8)
- SEC16A (SEC16 homolog A, endoplasmic reticulum export factor)
- SLC6A2 (solute carrier family 6 member 2)
- SMARCD3 (SWI/SNF related BAF chromatin remodeling complex subunit D3)
- SNCA (synuclein alpha)
- SORBS1 (sorbin and SH3 domain containing 1)
- SPHKAP (SPHK1 interactor, AKAP domain containing)
- SUN1 (Sad1 and UNC84 domain containing 1)
- TACSTD2 (tumor associated calcium signal transducer 2)
- TBL1X (transducin beta like 1 X-linked)
- TCHP (trichoplein keratin filament binding)
- TMED10 (transmembrane p24 trafficking protein 10)
- TMEM43 (transmembrane protein 43)
- TNFRSF1A (TNF receptor superfamily member 1A)
- TNFSF10 (TNF superfamily member 10)
- TNNC1 (troponin C1, slow skeletal and cardiac type)
- TNNT2 (troponin T2, cardiac type)
- TP53 (tumor protein p53)
- TRPV1 (transient receptor potential cation channel subfamily V member 1)
- TTN (titin)
- UNC5B (unc-5 netrin receptor B)
- USH1C (USH1 protein network component harmonin)
- VCAM1 (vascular cell adhesion molecule 1)
- WNT3A (Wnt family member 3A)
